Organism: Homo sapiens
Source: Enrichr library UK Biobank GWAS v1 (part 1 of 2)
Set type: genes mapped to variants associated with a trait
Resource: https://www.ukbiobank.ac.uk/tag/gwas/

Genes (3721):
AACS, AADAT, AAK1, AASS, ABAT, ABCA13, ABCA2, ABCA3, ABCA7, ABCA8, ABCC4, ABCD3, ABCG2, ABCG5, ABHD12, ABHD15, ABHD16A, ABHD17C, ABHD5, ABI1, ABI2, ABL1, ABLIM1, ABLIM2, ABR,
ABRAXAS2, ACAA2, ACACA, ACBD6, ACER2, ACKR3, ACO1, ACOX2, ACOXL, ACSL1, ACSL3, ACSM2B, ACTBL2, ACTL8, ACTN1, ACTR3, ACTR3B, ACTRT1, ACVR2A, ACYP2, ADAD1, ADAM12, ADAM22, ADAM29, ADAM32,
ADAMTS12, ADAMTS16, ADAMTS20, ADAMTS5, ADAMTS6, ADAMTS9, ADAMTSL1, ADAMTSL3, ADARB1, ADARB2, ADCK1, ADCY1, ADCY2, ADCY5, ADCY8, ADCYAP1, ADD3, ADGB, ADGRA3, ADGRB1, ADGRB3, ADGRD1, ADGRF5, ADGRG4, ADGRG6,
ADGRL2, ADGRL3, ADGRL4, ADGRV1, ADH1A, ADI1, ADK, ADNP2, ADRA2A, ADRA2C, ADRB3, ADTRP, AEBP2, AEN, AFAP1L1, AFDN, AFF2, AFF3, AFG2A, AGA, AGAP1, AGBL1, AGBL4, AGK, AGL,
AGMO, AGR3, AGTPBP1, AGTR1, AHR, AIPL1, AJAP1, AK4, AK5, AKAP14, AKAP8, AKIRIN2, AKR1D1, AKR1E2, AKT2, AKT3, ALCAM, ALDH1B1, ALG10, ALG10B, ALG13, ALG1L1P, ALK, ALPG, ALPI,
ALPK1, ALS2, ALX1, ALX4, AMDHD1, AMIGO2, AMMECR1, AMOT, AMOTL1, AMOTL2, AMY1C, AMZ2, ANAPC1, ANAPC10, ANAPC5, ANGPT1, ANGPTL7, ANK2, ANKFN1, ANKRD1, ANKRD11, ANKRD17, ANKRD18A, ANKRD23, ANKRD27,
ANKRD28, ANKRD30A, ANKRD30B, ANKRD36C, ANKRD44, ANKRD45, ANKRD46, ANKRD50, ANKRD55, ANKRD62, ANKRD7, ANKS1B, ANKS3, ANO2, ANO3, ANO4, ANO5, ANOS1, ANP32E, ANTXR1, ANXA1, ANXA10, AP5M1, APBB2, APCDD1,
APCDD1L, APCS, API5, APLF, APOB, APOBEC3A, APOBEC3D, APOL3, APOOL, APP, APTX, AQP4, AR, ARAP2, ARAP3, ARB2A, ARG1, ARHGAP15, ARHGAP20, ARHGAP22, ARHGAP31, ARHGAP32, ARHGAP35, ARHGAP39, ARHGAP42,
ARHGAP5, ARHGAP6, ARHGDIA, ARHGEF16, ARHGEF17, ARHGEF26, ARHGEF3, ARHGEF6, ARHGEF7, ARHGEF9, ARID1B, ARK2C, ARL1, ARL15, ARL4A, ARL4C, ARL5B, ARMC1, ARMH4, ARPP21, ARRDC3, ARRDC4, ARSF, ARSG, ARSI,
ARSK, ARX, ASAH2, ASAP1, ASB1, ASB4, ASB9, ASCC2, ASCC3, ASCL4, ASIC2, ASPH, ASTN2, ASXL1, ATAD2, ATCAY, ATE1, ATF2, ATF6, ATF7IP, ATF7IP2, ATG4C, ATL1, ATL2, ATL3,
ATP10A, ATP10B, ATP10D, ATP11A, ATP11B, ATP13A3, ATP13A4, ATP1B4, ATP2B1, ATP5IF1, ATP5MC3, ATP6AP1L, ATP6AP2, ATP6V0A4, ATP6V0E2, ATP6V1F, ATP6V1H, ATP7B, ATP8A1, ATP8A2, ATP9B, ATR, ATRNL1, ATXN1, ATXN3L,
ATXN7L3B, AUTS2, AVPR1B, B3GALNT2, B3GALT5, B3GALT5-AS1, B3GAT1, B3GAT2, BABAM2, BACH1, BACH2, BAIAP2L1, BANK1, BANP, BARHL2, BASP1, BATF, BATF3, BAZ2B, BBOX1, BBS9, BBX, BCAS3, BCHE, BCL11A,
BCL11B, BCL2L14, BCL6, BCOR, BDH1, BDNF, BEAN1, BEND3, BEST3, BHLHE23, BHLHE40, BICC1, BICD1, BLID, BLNK, BLOC1S4, BLTP1, BLTP3B, BMERB1, BMP1, BMP2, BMP4, BMP5, BMPER, BMX,
BNC1, BNC2, BNIP3L, BNIP5, BOD1L1, BPNT2, BRAF, BRD1, BRD4, BRD8, BRINP1, BRINP2, BRINP3, BRMS1L, BRSK1, BST1, BTBD16, BTBD3, BTBD9, BTN3A2, BTRC, BUD13, C10orf105, C10orf126, C10orf67,
C11orf65, C11orf87, C12orf71, C14orf39, C15orf32, C16orf95, C1orf141, C1orf174, C1orf185, C1orf21, C1orf94, C1QTNF3, C21orf91, C2CD4B, C2orf76, C2orf80, C3orf70, C4orf33, C5orf58, C6orf118, C6orf58, C8B, C8orf17, C8orf48, C9ORF38,
C9orf72, CA10, CA8, CAAP1, CABCOCO1, CACHD1, CACNA1A, CACNA1C, CACNA1E, CACNA1H, CACNA1I, CACNA2D1, CACNA2D2, CACNA2D3, CACNB4, CACNG2, CACNG7, CADM1, CADM2, CADPS2, CALCB, CALCRL, CALD1, CALML3, CALN1,
CAMK1D, CAMK1G, CAMK2B, CAMK2D, CAMKMT, CAMSAP2, CAMSAP3, CAMTA1, CAND1, CAP2, CAPN11, CAPN13, CAPN5, CAPN7, CAPZA2, CAPZA3, CAPZB, CARD18, CASK, CASS4, CAST, CASZ1, CATSPERE, CBFA2T3, CBLB,
CBLN1, CBLN2, CBLN4, CBS, CCDC102B, CCDC122, CCDC141, CCDC158, CCDC171, CCDC178, CCDC179, CCDC3, CCDC54, CCDC59, CCDC6, CCDC60, CCDC71L, CCDC77, CCDC80, CCDC85A, CCDC91, CCDC92, CCER1, CCL13, CCL19,
CCL4, CCND3, CCNG1, CCNG2, CCNH, CCNJL, CCNL1, CCNY, CCNYL1, CCR9, CCSER1, CCSER2, CCT5, CCT6B, CD109, CD160, CD180, CD1D, CD200R1, CD244, CD300E, CD36, CD44, CD55, CD70,
CD72, CD83, CD86, CD96, CD99L2, CDC14A, CDC42BPA, CDC42EP3, CDC73, CDCA2, CDCP1, CDH1, CDH10, CDH11, CDH12, CDH13, CDH18, CDH19, CDH2, CDH20, CDH4, CDH5, CDH6, CDH7, CDH8,
CDH9, CDIN1, CDK12, CDK13, CDK15, CDK7, CDK8, CDKAL1, CDV3, CDYL, CDYL2, CEACAM1, CEBPA, CEBPB, CECR2, CELA2B, CELA3B, CELF2, CELF4, CELSR1, CEMIP, CENPA, CENPC, CENPE, CENPF,
CENPO, CENPW, CEP112, CEP120, CEP128, CEP152, CEP162, CEP290, CEP350, CEP43, CEP57L1, CEP78, CERS4, CERS6, CERT1, CES3, CETN3, CFAP20, CFAP20DC, CFAP299, CFAP418, CFAP46, CFAP47, CFAP53, CFAP70,
CFAP90, CFAP95, CFAP96, CFHR4, CFL2, CFTR, CGRRF1, CH25H, CHD1, CHD1L, CHD2, CHD6, CHD7, CHI3L2, CHL1, CHORDC1, CHP1, CHRM2, CHRM3, CHRNA2, CHRNB4, CHST11, CHST2, CHST8, CHSY3,
CHURC1, CIBAR1, CIMIP1, CITED2, CKAP2, CLASP1, CLCA4, CLCN4, CLDN18, CLDN23, CLDN4, CLDND1, CLEC10A, CLEC14A, CLEC16A, CLEC3A, CLLU1, CLMN, CLMP, CLNK, CLRN3, CLSTN2, CLTB, CLTC, CLVS1,
CLXN, CLYBL, CMAS, CMC1, CMPK2, CNBD1, CNGA1, CNGA2, CNIH3, CNKSR2, CNOT2, CNOT4, CNOT6, CNRIP1, CNTN3, CNTN4, CNTN5, CNTN6, CNTNAP2, CNTNAP5, CNTRL, COA1, COBL, COG2, COG3,
COG5, COG6, COL11A1, COL12A1, COL1A2, COL24A1, COL25A1, COL4A3, COL4A6, COL6A6, COL8A1, COLEC12, COLGALT2, COMMD10, COPB1, COPRS, COPS8, COPZ2, COQ8B, COQ9, CORO2B, COX4I2, COX7C, COXFA4, CPA3,
CPA6, CPB1, CPEB2, CPNE4, CPNE8, CPS1, CPSF6, CPT2, CPVL, CPXCR1, CPXM2, CPZ, CRACD, CREB5, CREG1, CRIM1, CRISP1, CRPPA, CRTC1, CRTC2, CRY1, CRYBA4, CRYGN, CRYGS, CRYL1,
CSGALNACT1, CSMD1, CSMD2, CSMD3, CSNK1A1L, CSNK1G3, CSRNP3, CSRP2, CST2, CST5, CSTF2, CSTF2T, CT45A3, CT83, CTAGE1, CTBP1, CTH, CTNNA2, CTNNA3, CTNNB1, CTNND1, CTNND2, CTPS1, CTR9, CTSL,
CTSO, CTSV, CTSZ, CTTN, CUBN, CUX1, CUZD1, CWC22, CXCL1, CXCL12, CXCL9, CXorf66, CXXC4, CYB5R5, CYFIP2, CYLC1, CYLC2, CYLD, CYP19A1, CYP20A1, CYP26A1, CYP26B1, CYP2B6, CYP2C8, CYP2D6,
CYP2J2, CYP7B1, CYRIA, CYSLTR1, CYTH3, CYTIP, DAAM2, DAB1, DAB2, DACH1, DACH2, DACT1, DACT3, DAGLA, DAO, DAOA, DAPL1, DARS1, DAW1, DAZL, DBX2, DCAF12L1, DCAF13, DCAF6, DCAF8L1,
DCAF8L2, DCBLD1, DCBLD2, DCC, DCD, DCDC1, DCDC2C, DCHS2, DCLK2, DCN, DCP1A, DDHD1, DDI1, DDIT4L, DDR1, DDX10, DDX18, DDX4, DDX46, DDX53, DDX6, DEFA6, DEFB112, DEFB135, DELEC1,
DENND1A, DENND1B, DENND2C, DENND3, DEPDC1, DEPTOR, DERA, DET1, DGCR2, DGKB, DGKD, DGKG, DGKH, DGKI, DHCR24, DHRS4, DHX15, DHX35, DHX58, DIAPH2, DIAPH3, DIO3, DIP2C, DIPK1A, DIPK2A,
DIPK2B, DISC1, DISP1, DISP3, DKK1, DKK2, DKK3, DLC1, DLEU7, DLG1, DLG2, DLG5, DLGAP1, DLGAP2, DLGAP3, DLX4, DMAC1, DMD, DMRT3, DMRTA1, DMRTB1, DMXL1, DNAAF11, DNAAF6, DNAH10,
DNAH14, DNAH5, DNAH7, DNAH8, DNAI4, DNAI7, DNAJA2, DNAJB2, DNAJC1, DNAJC12, DNAJC13, DNAJC19, DNER, DNM3, DNMBP, DOCK1, DOCK11, DOCK2, DOCK3, DOCK5, DOCK9, DOK5, DOK6, DOT1L, DPH6,
DPP10, DPP6, DPPA2, DPPA4, DPT, DPY19L1, DPY19L2, DPYD, DRAM1, DRC11, DRC3, DRD3, DRGX, DRICH1, DROSHA, DSC3, DSCAM, DSCAML1, DSCR4, DSE, DSEL, DSG4, DSN1, DSPP, DST,
DTHD1, DTL, DTNA, DTNB, DTNBP1, DTWD2, DUOX2, DUSP10, DUSP26, DUSP5, DUSP6, DUXA, DVL3, DYM, DYNAP, DYNC1I1, DYNC2H1, DYNLRB2, DYRK1A, DYSF, DYTN, E2F7, EBF1, EBF2, EBLN1,
ECE1, ECHDC3, ECM2, ECT2, EDA, EDA2R, EDARADD, EDEM1, EDEM3, EDIL3, EDN1, EDNRB, EEA1, EED, EEF2KMT, EEIG2, EEPD1, EFCAB12, EFCAB14, EFHB, EFHC2, EFL1, EFNA5, EFNB2, EFR3A,
EGFL6, EGFL7, EGFR, EGLN3, EHF, EHMT1, EIF2AK4, EIF2S2, EIF2S3, EIF3A, EIF3H, EIPR1, ELAC2, ELAPOR2, ELAVL2, ELAVL4, ELF2, ELF3, ELL2, ELMO1, ELMOD1, ELN, ELOVL4, ELOVL5, ELOVL6,
ELOVL7, ELP3, EMB, EMC10, EML1, EML4, EMSY, EMX2, EN1, ENC1, ENOPH1, ENOX1, ENOX2, ENPEP, ENPP6, ENTPD1, ENTPD3, ENTPD5, ENTREP2, EOGT, EP300, EP400, EPB41, EPB41L4A, EPC2,
EPCIP, EPHA10, EPHA3, EPHA4, EPHA5, EPHA6, EPHA7, EPHB1, EPHB2, EPM2A, EPSTI1, ERBB4, ERC1, ERC2, ERCC5, ERG, ERGIC1, ERICH1, ERICH3, ERMARD, ERP27, ERRFI1, ESCO2, ESR1, ESRRB,
ESRRG, ETAA1, ETNK1, ETS1, ETV1, EVC2, EXO1, EXOC2, EXOC4, EXT1, EYA1, EYA4, EYS, EZH1, EZH2, F11R, F13A1, F8, F9, FAAH2, FABP5, FADD, FAF1, FAH, FAM107B,
FAM110B, FAM110D, FAM114A2, FAM117B, FAM120B, FAM124A, FAM124B, FAM131C, FAM133A, FAM135B, FAM153CP, FAM161A, FAM163B, FAM167A, FAM169BP, FAM170A, FAM171A1, FAM171B, FAM174A, FAM174B, FAM181B, FAM182B, FAM184B, FAM216B, FAM241A,
FAM241B, FAM3C, FAM47B, FAM76A, FAM78B, FAM86C1P, FAM9C, FAN1, FANCA, FANCL, FAR1, FARP1, FARS2, FASLG, FAT1, FAT2, FAT3, FAT4, FAXC, FBLN2, FBN2, FBP1, FBXL13, FBXL17, FBXL18,
FBXL2, FBXL7, FBXO15, FBXO32, FBXO33, FBXW7, FCF1, FCRL5, FCSK, FER, FGF1, FGF10, FGF12, FGF13, FGF14, FGF20, FGF9, FGFR2, FGGY, FHIT, FHL2, FHOD3, FIBIN, FIGN, FKBP1B,
FKBP1C, FKBP5, FLACC1, FLRT2, FLRT3, FLT1, FLYWCH1, FMN1, FMN2, FMNL3, FMR1, FMR1NB, FN1, FNDC3B, FOCAD, FOLH1, FOXA2, FOXB1, FOXB2, FOXD2, FOXG1, FOXL1, FOXN3, FOXP1, FOXP2,
FOXQ1, FPGT-TNNI3K, FRAS1, FREM2, FRG1, FRG1BP, FRG2C, FRK, FRMD4A, FRMD5, FRMD6, FRMD7, FRMPD3, FRMPD4, FRY, FSCB, FSHB, FSHR, FSIP2, FSTL4, FSTL5, FTCDNL1, FTMT, FTO, FTSJ1,
FUT8, FUT9, FUZ, FYN, FZD1, FZD4, FZD8, FZD9, G2E3, GAB1, GABBR2, GABRA1, GABRA2, GABRA3, GABRA4, GABRA6, GABRB1, GABRB2, GABRG1, GABRG2, GABRG3, GABRP, GABRQ, GADD45A, GAL,
GAL3ST2, GAL3ST3, GALC, GALNT14, GALNT15, GALNT17, GALNT18, GALNT2, GALNT7, GALNTL6, GALR1, GAN, GANC, GAPVD1, GAREM1, GARIN3, GARIN6, GAS1, GAS2, GAS2L3, GAS7, GATA3, GATAD2A, GATAD2B, GATB,
GBA1, GBE1, GBF1, GCFC2, GCLM, GCN1, GCNT3, GCSAML, GDA, GDF3, GDNF, GDPD5, GET4, GFI1, GFRA2, GGNBP1, GGPS1, GHITM, GHR, GIMAP1, GIN1, GINS4, GIT2, GJA3, GJB5,
GJD2, GK2, GLCCI1, GLDC, GLI3, GLIS2, GLIS3, GLRA2, GLRX3, GLS, GLTP, GLUD2, GLYATL2, GLYATL3, GMDS, GMNC, GMPS, GNA12, GNA14, GNAO1, GNG12, GNGT1, GNPDA2, GNS, GOLGA6L2,
GOLIM4, GOLPH3, GOSR1, GOT2, GPAM, GPAT3, GPATCH2, GPC1, GPC3, GPC4, GPC5, GPC6, GPCPD1, GPD2, GPHN, GPKOW, GPM6A, GPM6B, GPR101, GPR141, GPR148, GPR158, GPR173, GPR174, GPR37,
GPR75-ASB3, GPRASP3, GPRC5B, GPRC5C, GPRC5D, GPRIN3, GRAMD1C, GRAMD2A, GRAMD2B, GRAPL, GRB10, GRB14, GRB2, GREB1L, GRIA1, GRIA2, GRIA3, GRID1, GRID2, GRIK1, GRIK2, GRIK3, GRIK4, GRIK5, GRIN2B,
GRIN3A, GRIP1, GRM1, GRM2, GRM3, GRM4, GRM5, GRM7, GRM8, GRXCR1, GSDMC, GSK3B, GSKIP, GSPT2, GSR, GSTA5, GSTK1, GSTM4, GSTP1, GTF2E1, GTF2F2, GTF2I, GTF3C5, GTSCR1, GUCY1A1,
GUCY1A2, GULP1, GYPB, GYPC, GZMM, H2BW2, HACE1, HAND1, HAND2, HAPLN1, HAS2, HAUS1, HBA1, HBEGF, HCAR3, HCCS, HCN1, HCRTR2, HCST, HDAC2, HDAC4, HDAC5, HDAC9, HDGFL1, HDX,
HECW1, HECW2, HELLS, HELQ, HELZ, HEMK2, HEPH, HERC1, HERC3, HERPUD2, HGF, HGSNAT, HHAT, HHIP, HIF3A, HIPK2, HIPK3, HIVEP2, HIVEP3, HLA-DMB, HLF, HMCN2, HMGB3, HMGCLL1, HMGN3,
HNF4G, HNMT, HNRNPC, HNRNPR, HORMAD2, HOXA1, HOXB1, HOXC13, HOXD3, HP1BP3, HPCAL1, HPD, HPN, HPS1, HPSE2, HRAS, HRH1, HRH4, HS2ST1, HS3ST1, HS3ST2, HS3ST3A1, HS3ST3B1, HS3ST4, HS3ST5,
HS6ST1, HS6ST3, HSD17B12, HSD17B3, HSD3B1, HSPA4L, HTATIP2, HTN1, HTR1A, HTR1B, HTR1E, HTR1F, HTR2A, HTR2C, HTR7, HTRA1, HUNK, HVCN1, HYAL4, HYDIN, HYLS1, IAPP, ICOS, ID2, ID3,
IDNK, IDS, IER3, IER5, IFNA4, IFNAR1, IFRD1, IFT172, IFT43, IFTAP, IGF1, IGF1R, IGF2BP2, IGF2R, IGFBP3, IGFBP7, IGIP, IGLL5, IGSF1, IGSF11, IGSF23, IKZF2, IL15, IL17RA, IL1B,
IL1R2, IL1RAP, IL1RAPL1, IL1RAPL2, IL20, IL21, IL22, IL22RA1, IL22RA2, IL7, ILK, ILKAP, IMMP2L, IMPG1, ING2, INHBA, INPP4A, INPP4B, INPP5A, INPP5F, INSC, INSIG1, INSIG2, INSYN2A, INSYN2B,
INTS1, INTS6L, INTU, IPCEF1, IPMK, IPO11, IPO8, IQCH, IQCJ, IQGAP1, IQGAP2, IQGAP3, IQSEC1, IRAK1BP1, IRAK2, IRF2BP2, IRF8, IRS1, IRS2, IRX1, IRX2, IRX2-DT, IRX3, IRX5, IRX6,
ISCA1, ISX, ITFG1, ITGA1, ITGA2, ITGA4, ITGA9, ITGAE, ITGB3BP, ITGB5, ITGB8, ITIH2, ITIH4, ITPR2, ITPRID1, ITSN1, IVNS1ABP, IZUMO3, JADE3, JAK2, JAKMIP1, JAKMIP3, JARID2, JCAD, JMJD1C,
JMY, JRKL, KALRN, KANK1, KANSL1L, KAT6B, KATNA1, KATNAL1, KATNIP, KAZN, KBTBD11, KBTBD12, KBTBD3, KBTBD8, KCMF1, KCNA10, KCNA4, KCNA5, KCNAB1, KCNB1, KCNB2, KCND2, KCND3, KCNE3, KCNE4,
KCNF1, KCNG1, KCNH1, KCNH5, KCNH7, KCNH8, KCNIP4, KCNJ1, KCNJ12, KCNJ2, KCNJ3, KCNK1, KCNK10, KCNK12, KCNK13, KCNK15, KCNK2, KCNK5, KCNK9, KCNMA1, KCNMB1, KCNMB2, KCNN2, KCNQ1, KCNQ2,
KCNQ3, KCNQ5, KCNT2, KCNU1, KCNV1, KCNV2, KCTD12, KCTD15, KCTD16, KCTD7, KCTD8, KDF1, KDM4C, KDM5A, KDM8, KDR, KDSR, KHDRBS2, KHDRBS3, KIAA0319L, KIAA0930, KIAA1210, KIAA1217, KIAA1328, KIAA1671,
KIF11, KIF13A, KIF13B, KIF16B, KIF20B, KIF23, KIF26B, KIF2A, KIF2B, KIF3B, KIF3C, KIF4B, KIRREL3, KITLG, KLF12, KLF13, KLF4, KLF5, KLF6, KLHDC1, KLHL1, KLHL11, KLHL13, KLHL2, KLHL22,
KLHL25, KLHL29, KLHL4, KMT2E, KMT5B, KPNA4, KRABD4, KRIT1, KRR1, KRT23, KRT6C, KSR1, KSR2, KTN1, KYAT1, KYAT3, L2HGDH, L3MBTL1, L3MBTL4, LAIR1, LAMA2, LAMA3, LAMB4, LAMP5, LAMTOR2,
LARGE1, LARP1, LARP4B, LARS1, LBH, LCORL, LCP1, LCTL, LDAH, LDB2, LDLRAD4, LEP, LEPR, LEPROT, LEPROTL1, LGALS2, LGALS4, LGR5, LHFPL1, LHFPL2, LHFPL3, LHFPL6, LHX1, LIFR, LIG4,
LILRB1, LIMCH1, LIN7A, LIN7C, LIN9, LINC00632, LINC00692, LINC00908, LINC00923, LINC00999, LINC01098, LINC01101, LINC01548, LINC01549, LINC01550, LINC01551, LINC01558, LINC01565, LINC01600, LINC01619, LINC02691, LINC02869, LINC02871, LINC02877, LINC02898,
LINC02899, LINC02911, LINC02912, LINC02914, LINC02915, LINC03042, LINC03122, LINC03124, LINGO2, LINS1, LIPC, LIPG, LMBR1, LMCD1, LMF1, LMLN, LMNB1, LMNTD1, LMO2, LMO3, LMO4, LMO7, LMOD1, LMX1A, LNP1,
LNPK, LNX1, LONRF3, LOX, LPAR1, LPCAT3, LPIN1, LPP, LRATD1, LRATD2, LRBA, LRFN2, LRFN5, LRIG1, LRIG2, LRIG3, LRIT3, LRMDA, LRP1, LRP1B, LRP2, LRRC1, LRRC15, LRRC20, LRRC30,
LRRC37A3, LRRC38, LRRC3B, LRRC45, LRRC4C, LRRC55, LRRC58, LRRC7, LRRC75A, LRRC8A, LRRC8B, LRRN1, LRRN2, LRRN4, LRRTM4, LRTM1, LSAMP, LSR, LTF, LURAP1L, LUZP2, LY75, LYPD6, LYPLAL1, LYRM4,
LYST, LYZL2, MACF1, MACIR, MACROD2, MAD1L1, MAD2L1, MAF, MAFB, MAGEB17, MAGEB18, MAGEC2, MAGEC3, MAGEE1, MAGEE2, MAGI1, MAGI2, MAK, MALRD1, MALT1, MAML2, MAML3, MAMLD1, MAN1A1, MAN1A2,
MAN1C1, MAN2A1, MANEA, MAOA, MAP10, MAP1B, MAP1LC3C, MAP2, MAP2K6, MAP3K15, MAP3K3, MAP3K4, MAP3K7, MAP3K7CL, MAP3K9, MAP9, MAPK10, MAPK4, MAPKBP1, MAPRE2, MARCHF1, MARCHF10, MARCHF11, MARCHF4, MARCKS,
MARVELD3, MAST2, MAST4, MAT2B, MATN1, MBD2, MBD5, MBL2, MBNL2, MBOAT1, MBOAT2, MC4R, MCCC1, MCF2L, MCHR2, MCM3, MCM9, MCPH1, MCTP1, MCTP2, MCU, MDFIC, MDGA1, MDGA2, MDK,
MDM4, MEAK7, MECOM, MECP2, MED10, MED12L, MED13, MED13L, MED14, MED26, MED27, MEF2C, MEGF10, MEGF11, MEI4, MEIS1, MEIS2, MEMO1, MET, METAP1D, METTL15, METTL18, METTL4, METTL5, MEX3B

Set: Distance between home and job workplace 796 raw
